early phagosome membrane
Macaca mulatta, Gene Ontology annotations

The lipid bilayer surrounding an early phagosome.

Identifier: GO:0036186
Synonyms: early phagocytic vesicle membrane
Parent terms: is a phagocytic vesicle membrane; part of early phagosome
Aspect: cellular component
Evidence codes: IEA electronic annotation

Genes annotated directly (2):
- RAB31 (RAB31, member RAS oncogene family): located in, IEA
- APPL2 (adaptor protein, phosphotyrosine interacting with PH domain and leucine zipper 2): located in, IEA
